Organism: Danio rerio
Source: Gene Ontology annotations
Aspect: molecular function
Evidence codes: IBA biological aspect of ancestor; IEA electronic annotation

Genes annotated directly (2):
- si:dkey-17e16.9 (si:dkey-17e16.9): enables, IEA; IBA
- zgc:152891 (zgc:152891): enables, IEA; IBA

Genes annotated directly: enables, IEA (11):
bco2a, rpe65b, cdo1, alox5a, rpe65c, rpe65a, alox5b.1, adob, bco1, alox5b.2, bco1l

Further genes annotated to more specific terms (6):
adi1, haao, hpda, pir, tdo2a, tdo2b

GO term: oxidoreductase activity, acting on single donors with incorporation of molecular oxygen, incorporation of two atoms of oxygen
Catalysis of an oxidation-reduction (redox) reaction in which hydrogen or electrons are transferred from one donor, and two oxygen atoms is incorporated into a donor.
Identifier: GO:0016702
Parent terms: is a oxidoreductase activity, acting on single donors with incorporation of molecular oxygen; is a dioxygenase activity
Child terms with annotated genes: 3-hydroxyanthranilate 3,4-dioxygenase activity (1); beta-carotene 15,15'-dioxygenase activity (6); 4-hydroxyphenylpyruvate dioxygenase activity (1); arachidonate 5-lipoxygenase activity (1); L-tryptophan 2,3-dioxygenase activity (2); quercetin 2,3-dioxygenase activity (1); acireductone dioxygenase (Ni2+-requiring) activity (1); acireductone dioxygenase [iron(II)-requiring] activity (1); carotenoid dioxygenase activity (1); linoleate 13S-lipoxygenase activity (1); cysteine dioxygenase activity (1); cysteamine dioxygenase activity (1); beta,beta-carotene-9',10'-cleaving oxygenase activity (1)
